RNA methyltransferase activity
Macaca mulatta, Gene Ontology annotations

Catalysis of the transfer of a methyl group from a donor to a nucleoside residue in an RNA molecule.

Identifier: GO:0008173
Parent terms: is a methyltransferase activity; is a catalytic activity, acting on RNA
Child terms with annotated genes: methyltransferase cap1 activity (2); mRNA methyltransferase activity (11); tRNA methyltransferase activity (32); rRNA methyltransferase activity (23); RNA 2'-O-methyltransferase activity (6); RNA cap trimethylguanosine synthase activity (1); snRNA methyltransferase activity (2); methyltransferase cap2 activity (1); RNA 5'-gamma-phosphate methyltransferase activity (1)
Aspect: molecular function
Evidence codes: IBA biological aspect of ancestor; IEA electronic annotation

Genes annotated directly (3):
- HENMT1 (HEN methyltransferase 1): enables, IEA; IBA
- MEPCE (methylphosphate capping enzyme): enables, IEA; IBA
- METTL4 (methyltransferase 4, N6-adenosine): enables, IBA; IEA

Genes annotated directly: enables, IEA (24):
- NSUN4 (NOP2/Sun RNA methyltransferase 4)
- THUMPD3 (THUMP domain containing 3)
- LOC114669849
- TMT1A (thiol methyltransferase 1A)
- TRMT2B (tRNA methyltransferase 2 homolog B)
- NOP2 (NOP2 nucleolar protein)
- SPOUT1 (SPOUT domain containing methyltransferase 1)
- CMTR2 (cap methyltransferase 2)
- TRMT2A (tRNA methyltransferase 2 homolog A)
- MRM1 (mitochondrial rRNA methyltransferase 1)
- NSUN2 (NOP2/Sun RNA methyltransferase 2)
- NSUN5 (NOP2/Sun RNA methyltransferase 5)
- TARBP1 (tRNA guanosine 2 -O-methyltransferase TARBP1)
- MRM3 (mitochondrial rRNA methyltransferase 3)
- METTL8 (methyltransferase 8, tRNA N3-cytidine)
- UQCRH (ubiquinol-cytochrome c reductase hinge protein)
- CMTR1 (cap methyltransferase 1)
- NSUN3 (NOP2/Sun RNA methyltransferase 3)
- METTL3 (methyltransferase 3, N6-adenosine-methyltransferase complex catalytic subunit)
- BCDIN3D (BCDIN3 domain containing RNA methyltransferase)
- EMG1 (EMG1 N1-specific pseudouridine methyltransferase)
- FAIM2 (Fas apoptotic inhibitory molecule 2)
- THUMPD2 (THUMP domain containing 2)
- NSUN6 (NOP2/Sun RNA methyltransferase 6)

Further genes annotated to more specific terms (44):
- ALG9 (ALG9 alpha-1,2-mannosyltransferase)
- ALKBH8 (alkB homolog 8, tRNA methyltransferase)
- BUD23 (BUD23 rRNA methyltransferase and ribosome maturation factor)
- DIMT1 (DIM1 rRNA methyltransferase and ribosome maturation factor)
- FBL (fibrillarin)
- FBLL1 (fibrillarin like 1)
- FDXACB1 (ferredoxin-fold anticodon binding domain containing 1)
- FTSJ1 (FtsJ RNA 2'-O-methyltransferase 1)
- FTSJ3 (FtsJ RNA 2'-O-methyltransferase 3)
- HPD (4-hydroxyphenylpyruvate dioxygenase)
- LCMT2 (leucine carboxyl methyltransferase 2)
- METTL1 (methyltransferase 1, tRNA methylguanosine)
- METTL14 (methyltransferase 14, N6-adenosine-methyltransferase non-catalytic subunit)
- METTL15 (methyltransferase like 15)
- METTL16 (methyltransferase 16, RNA N6-adenosine)
- METTL25B (methyltransferase like 25B)
- METTL2A (methyltransferase 2A, tRNA N3-cytidine)
- METTL5 (methyltransferase 5, N6-adenosine)
- METTL6 (methyltransferase 6, tRNA N3-cytidine)
- MRM2 (mitochondrial rRNA methyltransferase 2)
- PCIF1 (phosphorylated CTD interacting factor 1)
- RNMT (RNA guanine-7 methyltransferase)
- RRP8 (ribosomal RNA processing 8)
- TFB1M (transcription factor B1, mitochondrial)
- TFB2M (transcription factor B2, mitochondrial)
- TGS1 (trimethylguanosine synthase 1)
- TLK2 (tousled like kinase 2)
- TRDMT1 (tRNA aspartic acid methyltransferase 1)
- TRMO (tRNA methyltransferase O)
- TRMT1 (tRNA methyltransferase 1)
- TRMT10A (tRNA methyltransferase 10A)
- TRMT10B (tRNA methyltransferase 10B)
- TRMT10C (tRNA methyltransferase 10C, mitochondrial RNase P subunit)
- TRMT11 (tRNA methyltransferase 11 homolog)
- TRMT13 (tRNA methyltransferase 13 homolog)
- TRMT1L (tRNA methyltransferase 1 like)
- TRMT44 (tRNA methyltransferase 44 homolog)
- TRMT5 (tRNA methyltransferase 5)
- TRMT61A (tRNA methyltransferase 61A)
- TRMT61B (tRNA methyltransferase 61B)
- TRMT9B (tRNA methyltransferase 9B (putative))
- TYW2 (tRNA wybutosine-synthesizing protein 2)
- TYW3 (tRNA-yW synthesizing protein 3 homolog)
- ZCCHC4 (zinc finger CCHC-type containing 4)
